# pace of P lineage defective early emb WBPhenotype:0000046

Organism: Caenorhabditis elegans
Source: WormEnrichr library RNAi Phenotypes WormBase 2018
Set type: genes associated with a phenotype

Genes (18):
- xpo-1 (Exportin-1 C-terminal domain-containing protein;Importin N-terminal domain-containing protein)
- pole-2 (putative DNA polymerase epsilon subunit 2)
- unc-32 (V-type proton ATPase 116 kDa subunit a 1)
- elb-1 (Ubiquitin-like domain-containing protein)
- T04A8.7 (1,4-alpha-glucan branching enzyme)
- F44B9.8 (putative replication factor C subunit 5)
- rfc-4 (Replication factor C subunit 4)
- pri-1 (DNA primase small subunit)
- pole-1 (DNA polymerase epsilon catalytic subunit)
- T24C4.5 (DNA primase)
- sld-5 (DNA replication complex GINS protein SLD5;DNA replication complex GINS protein SLD5 C-terminal domain-containing protein)
- smk-1 (Serine/threonine-protein phosphatase 4 regulatory subunit 3-like central domain-containing protein)
- mdt-30 (Glutamine/asparagine-rich protein mdt-30)
- div-1 (DNA polymerase alpha subunit B)
- lrr-1 (PIF1/LRR1 pleckstrin homology domain-containing protein)
- ufd-1 (Ubiquitin fusion degradation protein 1 homolog)
- rfc-3 (Replication factor C subunit 3)
- cdc-48.2 (Transitional endoplasmic reticulum ATPase homolog 2)
